dendrite
Mus musculus, Gene Ontology annotations

A neuron projection that has a short, tapering, morphology. Dendrites receive and integrate signals from other neurons or from sensory stimuli, and conduct nerve impulses towards the axon or the cell body. In most neurons, the impulse is conveyed from dendrites to axon via the cell body, but in some types of unipolar neuron, the impulse does not travel via the cell body.

Identifier: GO:0030425
Parent terms: is a neuron projection; part of dendritic tree
Child terms with annotated genes: dendrite membrane (59); dendrite cytoplasm (45); dendritic spine (249); dendritic shaft (77); dendrite terminus (27); dendritic branch (7); apical dendrite (33); basal dendrite (8); CA3 pyramidal cell dendrite (3); primary dendrite (4); distal dendrite (2); dendritic microtubule (5); dendritic filopodium (5); proximal dendrite (15)
Aspect: cellular component
Evidence codes: IBA biological aspect of ancestor; IDA direct assay; IEA electronic annotation; IGI genetic interaction; IMP mutant phenotype; IPI physical interaction; ISO sequence orthology; ISS sequence or structural similarity

Genes annotated directly (203):
- Fzd3: located in, IDA PMID:18986540
- Rgs14: located in, IDA PMID:20837545; IEA; ISO
- Gpr179: is active in, IDA PMID:25997951; ISO | located in, IEA
- Tsc22d4: located in, IDA PMID:20878296; IEA
- Gabrd: part of, IDA PMID:25339733
- Inpp5f: located in, IDA (part of cerebral cortex neuron) PMID:26203138
- Lrp2: located in, IDA PMID:20637285; IEA
- Zdhhc5 (zinc finger, DHHC domain containing 5): located in, IDA PMID:22325201; ISO; IEA
- Tubb3: located in, IDA (part of hippocampal neuron) PMID:24464040
- Kndc1: is active in, IBA | located in, IDA (part of pyramidal neuron; part of hippocampus) PMID:17984326; IEA
- Dip2b (disco interacting protein 2 homolog B): located in, IDA PMID:32153366; IEA
- Gnb5: is active in, IDA PMID:25997951
- Bin1: located in, IDA (part of primary neuron (sensu Teleostei)) PMID:32552912
- Cobl (cordon-bleu WH2 repeat): located in, IDA PMID:17956734
- Cpt1c: located in, IDA PMID:25751282; IEA
- Bag2: located in, IDA (part of hippocampal neuron) PMID:19228967
- Dner: located in, IDA PMID:15965470; IEA; ISO
- Glrb: located in, IDA PMID:19723286; IEA
- Dpysl5: located in, IDA PMID:15834957
- Arc: is active in, IDA PMID:23936366 | located in, IEA
- Bsn: located in, IDA PMID:21940441
- Mme: located in, IDA (part of neuron; part of hippocampus) PMID:12074840
- Dennd1a: located in, IDA (part of neuron; part of hippocampus) PMID:17182770
- Stx3: located in, IDA PMID:23395379
- Psen1 (presenilin 1): is active in, IEA; ISO | located in, IDA (part of granule cell; part of cerebral cortex) PMID:8922407; IDA (part of pyramidal neuron; part of cerebral cortex) PMID:8922407
- Septin14 (septin 14): located in, IDA PMID:20181826; IEA
- Bnip3: located in, ISS; ISO; IEA
- Gnaz: located in, IDA PMID:11685543
- Klhl1: is active in, IBA | located in, IDA (part of Purkinje cell; part of cerebellum) PMID:17005861
- Tenm2: located in, ISS
- Prnp: colocalizes with, IDA (part of hippocampal formation) PMID:19242475 | is active in, IDA PMID:24012003; IEA; ISO
- Gng13: located in, IDA (part of ON-bipolar cell) PMID:12454992; IDA (part of rod bipolar cell) PMID:12454992; IDA (part of cone retinal bipolar cell) PMID:12454992; IDA PMID:22895717; 1 more
- Bmpr2: is active in, IDA PMID:17634368 | located in, ISO
- Cplx1: located in, IEA; ISO PMID:7553862
- Adcy2: located in, IDA PMID:9870949
- Ckap5: is active in, IDA PMID:23936366
- Prkaa1 (protein kinase, AMP-activated, alpha 1 catalytic subunit): located in, IGI with Prkaa2 (part of hippocampal neuron) PMID:25788287; ISO; IEA
- Hcn1 (hyperpolarization activated cyclic nucleotide gated potassium channel 1): is active in, IBA | located in, IDA (part of pyramidal neuron; part of hippocampus CA1) PMID:15564593; IDA (part of pyramidal neuron; part of neocortex) PMID:15564593; IDA (part of pyramidal neuron; part of superior colliculus) PMID:15564593; IDA (part of pyramidal neuron; part of retrohippocampal cortex) PMID:15564593; 3 more
- Fyn: is active in, ISO; IEA | located in, IMP (part of hippocampal pyramidal neuron) PMID:20655099; IEA
- Cntnap2: is active in, IDA PMID:25918374 | located in, ISO
- Abi2: located in, IDA (part of CNS neuron (sensu Vertebrata); part of cerebral cortex) PMID:15572692
- Slc1a1: is active in, IDA PMID:22539860 | located in, ISO
- Dpysl2: located in, IDA PMID:15834957; ISO
- Opa1: located in, IDA PMID:11847212
- Fat3: located in, IDA (part of amacrine cell; part of retina inner plexiform layer) PMID:21903076
- Ephb2: is active in, IBA | located in, IDA PMID:14691139; IEA; ISO
- Map2: is active in, IDA PMID:17634368; IDA PMID:25918374 | located in, IDA (part of neuron) PMID:11834298; IDA (part of neuron; part of hippocampus) PMID:12074840; IDA PMID:15255972; IDA PMID:15834957; 16 more
- Inpp5a: located in, IDA PMID:26051944; IEA; ISO
- Lrp4: located in, ISS; ISO; IEA
- Magee1: located in, IDA PMID:14623885
- Kcnk2: located in, IDA PMID:17110924; IEA
- Rps6: located in, IDA PMID:22022532; ISO
- Rgs11 (regulator of G-protein signaling 11): is active in, IDA PMID:25997951
- Tanc1: located in, IDA (part of neuron) PMID:21068316
- Shank1: located in, IDA PMID:21940441
- Kif3b: located in, IDA PMID:31746486
- Gabra2: located in, IDA PMID:24554721; IEA
- Bdnf: located in, IDA (part of hippocampal neuron) PMID:19448629; ISO
- Cdkl5: is active in, IDA (part of glutamatergic neuron) PMID:30266824
- Gnas: located in, IDA PMID:19966281
- Cntnap4: located in, IDA PMID:12093160
- Prickle2: located in, IDA PMID:32641624; IEA
- Kcna2: is active in, IBA | located in, IDA PMID:8046438; IEA
- Vstm5: is active in, IBA | located in, IDA PMID:27683913; IEA
- Adcy4: located in, IDA PMID:9870949
- Hdac6 (histone deacetylase 6): located in, IDA PMID:16933150; IEA
- Ppt1: located in, IDA (part of pyramidal neuron; part of hippocampus) PMID:10611498
- Kcnb1: located in, IDA PMID:22056818; ISS; IEA; ISO
- Gng3: located in, IDA PMID:11685543
- Map1b: is active in, IBA | located in, IDA (part of Purkinje cell; part of cerebellar cortex) PMID:25788676; ISO; IEA
- Rgs7: is active in, IDA PMID:25997951
- Thy1: is active in, IBA | located in, IDA PMID:15677725
- Tmprss11c: located in, IDA PMID:18215125; IEA
- Igsf9: located in, IMP (part of CNS neuron (sensu Vertebrata)) PMID:15340157
- Mtor: located in, IDA PMID:23836929; ISO
- Gphn: is active in, IBA | located in, IDA PMID:24554721; ISS; IEA; ISO
- Chl1: located in, IDA (part of pyramidal neuron; part of occipital cortex) PMID:15504324
- Trappc4: located in, IDA PMID:11018053
- Gnai2: located in, IDA PMID:11685543
- Akap5: located in, IDA PMID:17110924; IEA; ISO
- Trim9: located in, IDA PMID:20085810; IEA; ISO
- Drd2: located in, IDA (part of dopaminergic neuron; part of substantia nigra) PMID:10051229; ISO; IEA
- Cd2ap: located in, IDA (part of primary neuron (sensu Teleostei)) PMID:32552912
- Wfs1: located in, ISS
- Map1s: is active in, IDA (part of glutamatergic neuron) PMID:30266824; ISS (part of glutamatergic neuron); IBA | located in, IDA PMID:15528209; IEA
- Nlgn1: located in, ISS; ISS (part of neuron); IEA; ISO
- Gnao1: located in, IDA PMID:11685543; IDA (part of ON-bipolar cell) PMID:12454992; IDA (part of rod bipolar cell) PMID:12454992; IDA (part of cone retinal bipolar cell) PMID:12454992; 2 more
- Fxr1: located in, IDA PMID:22022532; IEA
- Slc9a6: located in, IDA PMID:23303939
- Prkca (protein kinase C, alpha): located in, IDA (part of retinal rod cell) PMID:12115694
- Syn1: is active in, IDA PMID:17634368 | located in, ISO; IEA
- Magi2 (membrane associated guanylate kinase, WW and PDZ domain containing 2): is active in, IBA | located in, IDA (part of cerebral cortex neuron) PMID:20534458; ISS; ISO
- Mapk8ip1: located in, IDA (part of Purkinje cell; part of cerebellar cortex) PMID:10712642
- Slc4a10: located in, IDA PMID:23056253; IDA PMID:24905082; IEA
- Rufy3: is active in, IBA | located in, ISS; ISO
- Dlg4: located in, IDA PMID:23395379; IEA; ISO
- Prkaa2: located in, IGI with Prkaa1 (part of hippocampal neuron) PMID:25788287; ISO; IEA
- Kcnc2 (potassium voltage gated channel, Shaw-related subfamily, member 2): located in, IDA PMID:10531438; IDA PMID:10903572; IDA PMID:12000114; IDA PMID:15317859; 2 more
- Igsf9b: located in, IDA (part of GABAergic interneuron; part of hippocampus) PMID:23751499
- Lrit3: is active in, IDA PMID:25997951 | located in, IEA
- Ptprk (protein tyrosine phosphatase receptor type K): located in, IDA PMID:18308476
- Gria1: is active in, IDA PMID:23936366; IDA PMID:29490264 | located in, IDA PMID:21172611; IDA PMID:23303939; IEA; ISO
- Cpne6: located in, IDA (part of granule cell; part of main olfactory bulb granule cell layer) PMID:9886090; IEA
- Sarm1: is active in, IBA | located in, IMP PMID:21555464; IEA
- Unc5c: located in, IDA PMID:22685302; IEA
- Grik1: located in, IDA (part of surface ectodermal cell; part of hippocampus) PMID:17174564; ISO
- Zfyve27: located in, IDA PMID:17082457
- Abitram (actin binding transcription modulator): is active in, IBA | located in, IDA (part of hippocampal pyramidal neuron; part of hippocampus stratum radiatum) PMID:24349419; IEA
- Grm6: is active in, IDA PMID:25997951 | located in, IDA PMID:22895717; IEA
- Gria2: is active in, IDA PMID:29490264 | located in, ISO
- Tmem185a: is active in, IBA | located in, IDA PMID:15525354; IEA
- Dscam: located in, IDA PMID:22685302; IEA
- Cpeb3: located in, IDA PMID:17024188; IEA; ISO
- Nyx: located in, IDA PMID:17881478; IEA
- Epm2a: located in, IDA PMID:15102711
- Nptn: located in, IDA PMID:24554721; ISO; IEA
- Ago2: located in, IDA PMID:22022532; ISO
- Pde2a (phosphodiesterase 2A, cGMP-stimulated): located in, IDA PMID:8586960
- Crmp1: located in, IDA PMID:15834957
- Rab5a (RAB5A, member RAS oncogene family): is active in, IBA | located in, ISS (part of hippocampal neuron); ISO
- Scn8a (sodium channel, voltage-gated, type VIII, alpha): located in, IDA (part of Purkinje cell; part of cerebellum Purkinje cell layer) PMID:17928448
- Adgrb1: is active in, IBA | located in, IDA PMID:20888903
- Wdr47: located in, IDA (part of neuron) PMID:22523538; IDA (part of neuron) PMID:29078390
- Fxr2 (FMR1 autosomal homolog 2): located in, IDA PMID:22022532; IEA
- Rack1: located in, IDA PMID:16414032; IEA
- Kirrel3: located in, IDA PMID:26575286; IEA
- Plcb4: located in, IDA PMID:15579147
- Rin3: located in, IDA (part of basal forebrain; part of cholinergic neuron) PMID:32552912
- Syt11: located in, IDA PMID:30808661; IEA
- Fgf13: located in, IDA PMID:22726441; IEA
- Pi4k2a: located in, IDA PMID:21998198; IEA
- Ophn1: located in, IDA PMID:21874017; IEA
- Pura: located in, IDA (part of neuron; part of hippocampus) PMID:18495661
- Nlgn2: is active in, IDA PMID:23358245 | located in, IEA; ISO
- App (amyloid beta precursor protein): is active in, ISO
- Grin1: located in, IDA PMID:23395379; ISO | part of, IMP PMID:17229826
- Glra3 (glycine receptor, alpha 3 subunit): located in, IGI with Glrb PMID:19723286; IMP PMID:19723286; IEA
- Gnaq: located in, IDA PMID:11685543
- Rara: located in, IDA (part of neuron; part of hippocampus) PMID:18495661; ISO; IEA
- Prss12: is active in, IBA | located in, IDA PMID:17223089
- Cyp46a1: located in, IDA PMID:18241055; IEA
- Rin1: located in, IDA (part of hippocampal neuron) PMID:12574403
- Kcna1: is active in, IBA | located in, IDA PMID:23836929; IDA PMID:8046438; IEA; ISO
- Tpbg: located in, IDA (part of rod bipolar cell (sensu Mus); part of retina outer plexiform layer) PMID:31891182
- Reln: located in, IDA PMID:15677725; ISO
- Mdga1: is active in, IDA PMID:23358245
- Elfn1: located in, IDA PMID:23042292; IEA
- Psd2: located in, IDA (part of Purkinje cell; part of cerebellum molecular layer) PMID:15836626
- Dyrk1a: located in, IDA (part of neuron; part of CA1 field of hippocampus) PMID:21878370
- Elavl4: located in, IDA PMID:18218628; IEA; ISO
- Rplp0: located in, IDA PMID:22022532
- Cript (cysteine-rich PDZ-binding protein): is active in, IBA | located in, ISS; ISO
- Mapk8ip3: located in, IDA (part of Purkinje cell; part of cerebellar cortex) PMID:16606357; ISS; IEA; ISO
- Cacna1a: located in, IDA (part of motor neuron; part of spinal cord ventral horn) PMID:15451373
- Calb1: is active in, IBA | located in, IDA (part of Purkinje cell) PMID:10973246; IEA; ISO
- Caprin1: is active in, IMP PMID:20861386 | located in, IEA
- Ncs1: located in, IDA (part of neuron; part of hippocampus) PMID:9030700
- Pak1: located in, IDA PMID:22022532; ISO
- Il6st: located in, IDA (part of Purkinje cell) PMID:10989258
- Tnk2: located in, IDA (part of Purkinje cell; part of cerebellum) PMID:16052498; IDA (part of pyramidal neuron; part of cerebral cortex) PMID:16052498; IDA (part of pyramidal neuron; part of hippocampus) PMID:16052498
- Map1a: is active in, IBA | located in, IDA (part of Purkinje cell; part of cerebellar cortex) PMID:25788676; ISO; IEA
- Syt7: located in, IDA (part of dopaminergic neuron) PMID:21576241
- Rtn1: located in, IDA (part of Purkinje cell; part of cerebellum) PMID:28733667
- Nin: located in, IDA PMID:25741725
- Mapre2: is active in, IDA (part of glutamatergic neuron) PMID:30266824; ISS (part of glutamatergic neuron)
- Synpo: located in, ISO PMID:9314539
- Spg11: is active in, IBA | located in, IDA (part of cerebral cortex neuron) PMID:24794856; IEA
- Cadm1: located in, IDA (part of CNS neuron (sensu Vertebrata); part of cerebral cortex) PMID:15707673; ISO
- Septin4: located in, IDA PMID:20181826; IEA
- Rab17: located in, IDA PMID:22291024; IEA
- Kcnc3: located in, IDA PMID:15217387; IDA PMID:18448641; IDA PMID:21479265; IEA; 1 more
- Grm1 (glutamate receptor, metabotropic 1): located in, IDA PMID:10846166; IEA; ISO
- Grm5: is active in, IDA PMID:24012003; ISO | located in, ISO; IEA
- Arhgef15: located in, IDA PMID:21029865; IEA
- Syap1: located in, IDA PMID:27344443; IEA
- Cnih2: is active in, IBA | located in, IDA PMID:21172611; IEA
- Cnnm1: located in, IDA PMID:15840172
- Cpeb4: located in, IDA PMID:17024188; IEA; ISO
- Cplx2: located in, IEA; ISO PMID:7553862
- Nr1d1: located in, IDA PMID:21874017; IEA; ISO
- Fzd4 (frizzled class receptor 4): located in, IMP (part of hippocampal neuron) PMID:25424568
- Adcy8: located in, IDA PMID:14585998; IDA PMID:17335981; IEA; ISO
- Zfp385a (zinc finger protein 385A): located in, IDA PMID:16286649; IEA
- Als2: is active in, IBA | located in, ISS; ISO; IEA
- Gnb3: located in, IDA (part of ON-bipolar cell) PMID:12454992; IDA (part of rod bipolar cell) PMID:12454992; IDA PMID:22895717; IDA PMID:25416620
- Kcnd2: located in, IDA PMID:11040264; IEA; ISO
- Ctla2a: located in, IDA (part of CNS neuron (sensu Vertebrata); part of brain) PMID:18342295
- Il1rapl1: located in, IDA PMID:21940441; IEA | part of, IDA PMID:21940441
- Lrrk2: is active in, IBA | located in, IDA (part of hippocampal pyramidal neuron) PMID:24464040; IEA; ISO
- Trpm1: is active in, IDA PMID:25997951 | located in, IDA PMID:22895717; IEA
- Cacna1b: located in, IDA (part of motor neuron; part of spinal cord ventral horn) PMID:15451373
- Cdh9: located in, IDA (part of hippocampal mossy fiber to CA3 synapse) PMID:21867881
- Syt4: located in, IDA (part of layer of neocortex) PMID:12135783; IDA (part of hippocampal neuron) PMID:19448629; IDA (part of dopaminergic neuron) PMID:21576241
- Fmr1 (fragile X messenger ribonucleoprotein 1): located in, IDA PMID:16631377; IDA PMID:18539120; IDA PMID:19193898; IDA PMID:22022532; 2 more
- Pex5l: located in, IDA (part of pyramidal neuron; part of hippocampus CA1) PMID:15564593; IDA (part of pyramidal neuron; part of neocortex) PMID:15564593; IDA (part of pyramidal neuron; part of superior colliculus) PMID:15564593; IDA (part of pyramidal neuron; part of retrohippocampal cortex) PMID:15564593; 1 more
- Gabra5: located in, IDA PMID:9682826; ISO; IEA
- Prkcg: located in, IDA (part of Purkinje cell; part of cerebellum) PMID:11549583; IEA; ISO
- Grip1: located in, IDA (part of hippocampal neuron) PMID:22325201; IEA; ISO
- Amigo1: located in, IDA PMID:22056818; IEA
- Slc32a1: located in, IEA; ISO PMID:12115694
- Nlgn3: located in, IDA PMID:37865312; IEA; ISO
- Epha4: is active in, IBA | located in, IDA PMID:17143272; IEA; ISO
- Snap47: located in, IDA PMID:23395379

Genes annotated directly: located in, ISS; ISO (10):
Ank3 Apod Ccr2 Cdk5 Cdk5r1 Chrna7 Crhbp Kpna1 Mcrs1 Ptk2b

Genes annotated directly: located in, ISO (172):
Ache, Acvrl1, Adcy10, Add1, Adrb2, Akt1, Alox5, Anxa3, Anxa5, Apc, Apoe, Aqp11, Ar, Arpp19, Atp2b2, Avpr1b, Bcan, Begain, Bglap, Bglap2, Bglap3, Bmpr1b, C4b, Cabp1, Cacna1g,
Cacna1h, Cald1, Camk2b, Cask, Cck, Ccn3, Ccng1, Cftr, Chrna3, Chrna4, Chrna5, Cib1, Ckb, Clu, Cnga3, Cnn3, Cnnm4, Cpe, Crcp, Crhr1, Crtc1, Cyp11b2, Dbh, Dcx, Dicer1,
Dlg1, Dlg2, Dlgap2, Dlgap4, Dock4, Drd1, Drd5, Eif4a3, Eif4a3l1, Eif4a3l2, Eif5a, Erbb4, Exoc4, Fscn1, Fus, Gabra6, Git1, Glrx, Glrx3, Glrx5, Gnb1, Gria3, Grik3, Grik4, Grik5,
Grip2, Grk4, Hcfc1, Hdc, Hnrnpab, Hnrnpr, Hspb1, Ica1, Ifngr1, Insr, Itpr1, Itpr3, Kcnc4, Kcnip2, Kcnip3, Kcnip4, Kcnj12, Kcnj14, Kcnj4, Kcnj6, Kcnma1, Kcnq3, Khsrp, Kif3c, Kif5a,
L1cam, Lamp1, Lrp1, Lrp8, Lsm1, Ltbp1, Maob, Map1lc3b, Met, Mlph, Mmp3, Mylk2, Myo5a, Nap1l4, Napb, Nectin3, Nell2, Nf1, Nfasc, Nos1, Nqo1, Nrg1, Omp, P2rx4, Pclo,
Pcsk1, Pcsk2, Pdgfb, Pgr, Pias3, Pick1, Plk3, Pnmt, Ppfia1, Ppp1r9a, Ptprz1, Rangap1, Rapgef4, Rbm8a, Rheb, Robo1, Ror2, Rps3, Rptor, Scnn1a, Scnn1g, Sema3a, Sharpin, Shh, Slc6a6,
Slc8a1, Slc8a2, Slit2, Sort1, Srebf2, Stat1, Stau1, Sumo1, Sv2a, Th, Trak2, Trf, Trpv1, Tsc2, Txn1, Txn2, Txnrd2, Ube2i, Ubxn1, Vmn2r1, Xrn1, Ybx1

Genes annotated directly: located in, ISO; IEA (67):
- Abl1 (Abl proto-oncogene 1, non-receptor tyrosine kinase)
- Adcy9 (adenylate cyclase 9)
- Adnp (activity-dependent neuroprotective protein)
- Adora2a (adenosine A2a receptor)
- Agap2 (ArfGAP with GTPase domain, ankyrin repeat and PH domain 2)
- Agtr1a (angiotensin II receptor, type 1a)
- Amfr (autocrine motility factor receptor)
- Avp (arginine vasopressin)
- Becn1 (beclin 1, autophagy related)
- Bmpr1a (bone morphogenetic protein receptor, type 1A)
- Bptf (bromodomain PHD finger transcription factor)
- Brd1 (bromodomain containing 1)
- Cacng3 (calcium channel, voltage-dependent, gamma subunit 3)
- Capn2 (calpain 2)
- Ccl2 (C-C motif chemokine ligand 2)
- Clcn2 (chloride channel, voltage-sensitive 2)
- Cyba (cytochrome b-245, alpha polypeptide)
- Cybb (cytochrome b-245, beta polypeptide)
- Dcp1a (decapping mRNA 1A)
- Ddn (dendrin)
- Dvl1 (dishevelled segment polarity protein 1)
- Efnb2 (ephrin B2)
- Elk1 (ETS transcription factor ELK1)
- Fez1 (fasciculation and elongation protein zeta 1)
- Gabrb1 (gamma-aminobutyric acid type A receptor subunit beta 1)
- Glrx2 (glutaredoxin 2)
- Gnrh1 (gonadotropin releasing hormone 1)
- Grik2 (glutamate receptor, ionotropic, kainate 2 (beta 2))
- Grm7 (glutamate receptor, metabotropic 7)
- Hspa8 (heat shock protein family A (Hsp70) member 8)
- Kcnc1 (potassium voltage gated channel, Shaw-related subfamily, member 1)
- Kcnj2 (potassium inwardly-rectifying channel, subfamily J, member 2)
- Lgi1 (leucine-rich repeat LGI family, member 1)
- Maf1 (MAF1 homolog, negative regulator of RNA polymerase III)
- Map2k1 (mitogen-activated protein kinase kinase 1)
- mt-Nd1 (NADH dehydrogenase 1, mitochondrial)
- Mtmr2 (myotubularin related protein 2)
- Napa (N-ethylmaleimide sensitive fusion protein attachment protein alpha)
- Ncf1 (neutrophil cytosolic factor 1)
- Nectin1 (nectin cell adhesion molecule 1)
- Negr1 (neuronal growth regulator 1)
- Nrgn (neurogranin)
- Ntrk1 (neurotrophic tyrosine kinase, receptor, type 1)
- Ntsr1 (neurotensin receptor 1)
- Numa1 (nuclear mitotic apparatus protein 1)
- Oprk1 (opioid receptor, kappa 1)
- P2ry1 (purinergic receptor P2Y, G-protein coupled 1)
- Pabpc1 (poly(A) binding protein, cytoplasmic 1)
- Penk (preproenkephalin)
- Plxdc1 (plexin domain containing 1)
- Prkar2b (protein kinase, cAMP dependent regulatory, type II beta)
- Rab8a (RAB8A, member RAS oncogene family)
- Rap1gap (Rap1 GTPase-activating protein)
- Rcvrn (recoverin)
- Ret (ret proto-oncogene)
- Sigmar1 (sigma non-opioid intracellular receptor 1)
- Slc17a8 (solute carrier family 17 (sodium-dependent inorganic phosphate cotransporter), member 8)
- Slc1a4 (solute carrier family 1 (glutamate/neutral amino acid transporter), member 4)
- Slc30a1 (solute carrier family 30 (zinc transporter), member 1)
- Slc38a2 (solute carrier family 38, member 2)
- Srsf10 (serine and arginine-rich splicing factor 10)
- Stau2 (staufen double-stranded RNA binding protein 2)
- Tacr1 (tachykinin receptor 1)
- Trp63 (transformation related protein 63)
- Trpc5 (transient receptor potential cation channel, subfamily C, member 5)
- Trpm5 (transient receptor potential cation channel, subfamily M, member 5)
- Ucn (urocortin)

Genes annotated directly: located in, IEA; ISO (24):
Kcnh1, Skor1, Rpl28, Max, Bace1, Drp2, Slc4a8, Slc8a3, Palmd, Cacna1c, Gripap1, Gchfr, Ero1a, Rab27a, Igf2bp1, Acad9, Adam10, C4a, Camk2a, Camk2n1, Kcnd3, Rhoa, Kcnip1, Cnr2

Genes annotated directly: is active in, IBA | located in, IEA (4):
Calb2, Ephb1, Ephb3, Htr1a

Genes annotated directly: located in, IEA (86):
- Aatk (apoptosis-associated tyrosine kinase)
- Alcam (activated leukocyte cell adhesion molecule)
- Arfgef2 (ARF guanine nucleotide exchange factor 2)
- Asic1 (acid-sensing ion channel 1)
- Atxn1l (ataxin 1-like)
- Casc3 (exon junction complex subunit)
- Cdc42 (cell division cycle 42)
- Clstn2 (calsyntenin 2)
- Clstn3 (calsyntenin 3)
- Ctnnd2 (catenin delta 2)
- Cttn (cortactin)
- Dab2ip (disabled 2 interacting protein)
- Dgki (diacylglycerol kinase, iota)
- Dmwd (dystrophia myotonica-containing WD repeat motif)
- Dtnb (dystrobrevin, beta)
- Eif4b (eukaryotic translation initiation factor 4B)
- Elovl5 (ELOVL fatty acid elongase 5)
- Fzd5 (frizzled class receptor 5)
- Gabbr1 (gamma-aminobutyric acid type B receptor subunit 1)
- Gabrg2 (gamma-aminobutyric acid type A receptor, subunit gamma 2)
- Gap43 (growth associated protein 43)
- Glra1 (glycine receptor, alpha 1 subunit)
- Glra4 (glycine receptor, alpha 4 subunit)
- Gopc (golgi associated PDZ and coiled-coil motif containing)
- Gpr37 (G protein-coupled receptor 37)
- Grin2b (glutamate receptor, ionotropic, NMDA2B (epsilon 2))
- Grm2 (glutamate receptor, metabotropic 2)
- Hnrnpu (heterogeneous nuclear ribonucleoprotein U)
- Kcnk1 (potassium channel, subfamily K, member 1)
- Kcnk9 (potassium channel, subfamily K, member 9)
- Kif17 (kinesin family member 17)
- Kif21a (kinesin family member 21A)
- Kif21b (kinesin family member 21B)
- Kif2a (kinesin family member 2A)
- Kif5c (kinesin family member 5C)
- Klhl20 (kelch-like 20)
- Lamp5 (lysosomal-associated membrane protein family, member 5)
- Lhfpl4 (lipoma HMGIC fusion partner-like protein 4)
- Lmtk3 (lemur tyrosine kinase 3)
- Lrfn3 (leucine rich repeat and fibronectin type III domain containing 3)
- Lrit1 (leucine-rich repeat, immunoglobulin-like and transmembrane domains 1)
- Lrtm2 (leucine-rich repeats and transmembrane domains 2)
- Luzp1 (leucine zipper protein 1)
- Lynx1 (Ly6/neurotoxin 1)
- Lypd6 (LY6/PLAUR domain containing 6)
- Lzts3 (leucine zipper, putative tumor suppressor family member 3)
- Mast1 (microtubule associated serine/threonine kinase 1)
- Mink1 (misshapen-like kinase 1 (zebrafish))
- Mpdz (multiple PDZ domain crumbs cell polarity complex component)
- Mpp2 (membrane protein, palmitoylated 2 (MAGUK p55 subfamily member 2))
- Myo1d (myosin ID)
- N4bp3 (NEDD4 binding protein 3)
- Ndfip1 (Nedd4 family interacting protein 1)
- Necab2 (N-terminal EF-hand calcium binding protein 2)
- Neurl1a (neuralized E3 ubiquitin protein ligase 1A)
- Ngdn (neuroguidin, EIF4E binding protein)
- Nrdc (nardilysin convertase)
- Opn4 (opsin 4 (melanopsin))
- Palm (paralemmin)
- Pcdh8 (protocadherin 8)
- Ppp2r1a (protein phosphatase 2, regulatory subunit A, alpha)
- Prr7 (proline rich 7 (synaptic))
- Rabgef1 (RAB guanine nucleotide exchange factor (GEF) 1)
- Rac1 (Rac family small GTPase 1)
- Rogdi (rogdi homolog)
- Rtn4r (reticulon 4 receptor)
- Rtn4rl2 (reticulon 4 receptor-like 2)
- Samd4 (sterile alpha motif domain containing 4)
- Sema4f (sema domain, immunoglobulin domain (Ig), TM domain, and short cytoplasmic domain)
- Sez6 (seizure related gene 6)
- Sfpq (splicing factor proline/glutamine rich (polypyrimidine tract binding protein associated))
- Sgce (sarcoglycan, epsilon)
- Slc12a5 (solute carrier family 12, member 5)
- Snx14 (sorting nexin 14)
- Sorcs2 (sortilin-related VPS10 domain containing receptor 2)
- Syndig1 (synapse differentiation inducing 1)
- Taok2 (TAO kinase 2)
- Tbc1d24 (TBC1 domain family, member 24)
- Tmem108 (transmembrane protein 108)
- Tmem151a (transmembrane protein 151A)
- Tpgs1 (tubulin polyglutamylase complex subunit 1)
- Trim3 (tripartite motif-containing 3)
- Ttll7 (tubulin tyrosine ligase-like family, member 7)
- Ubxn2a (UBX domain protein 2A)
- Unc80 (unc-80, NALCN activator)
- Uri1 (URI1, prefoldin-like chaperone)

Genes annotated directly: is active in, IBA (31):
Adora3, Brinp1, Chrm4, Chrm5, Cnih3, Epha10, Epha3, Epha6, Epha8, Ephb6, Gsk3a, Hcn2, Hcn4, Homer3, Hrh1, Hrh2, Hrh3, Hrh4, Htr1b, Htr1d, Htr1f, Htr2c, Htr4, Htr5b, Kif1b,
Kif1c, Ppp1r9b, Samd14, Scgn, Strn, Strn4

Genes annotated directly: located in, ISS; IEA; ISO (29):
- Arhgap44 (Rho GTPase activating protein 44)
- Atcay (ATCAY kinesin light chain interacting caytaxin)
- Atp7a (ATPase, copper transporting, alpha polypeptide)
- Azin2 (antizyme inhibitor 2)
- C9orf72 (C9orf72, member of C9orf72-SMCR8 complex)
- Dbn1 (drebrin 1)
- Dhx36 (DEAH-box helicase 36)
- Epha5 (Eph receptor A5)
- Farp1 (FERM, ARH/RhoGEF and pleckstrin domain protein 1)
- Gper1 (G protein-coupled estrogen receptor 1)
- Gria4 (glutamate receptor, ionotropic, AMPA4 (alpha 4))
- Kcne3 (potassium voltage-gated channel, Isk-related subfamily, gene 3)
- Mapt (microtubule-associated protein tau)
- Mark1 (MAP/microtubule affinity regulating kinase 1)
- Mark2 (MAP/microtubule affinity regulating kinase 2)
- Mark3 (MAP/microtubule affinity regulating kinase 3)
- Mark4 (MAP/microtubule affinity regulating kinase 4)
- Nlgn4l (neuroligin 4-like)
- Nsmf (NMDA receptor synaptonuclear signaling and neuronal migration factor)
- Ntrk2 (neurotrophic tyrosine kinase, receptor, type 2)
- Oprm1 (opioid receptor, mu 1)
- Plk2 (polo like kinase 2)
- Rbm3 (RNA binding motif (RNP1, RRM) protein 3)
- Rgs12 (regulator of G-protein signaling 12)
- Rgs8 (regulator of G-protein signaling 8)
- Slc18a2 (solute carrier family 18 (vesicular monoamine), member 2)
- Slitrk2 (SLIT and NTRK-like family, member 2)
- Srcin1 (SRC kinase signaling inhibitor 1)
- Tmem222 (transmembrane protein 222)

Genes annotated directly: is active in, IBA | located in, ISO (19):
- Chrm2 (cholinergic receptor, muscarinic 2, cardiac)
- Chrm3 (cholinergic receptor, muscarinic 3, cardiac)
- Comt (catechol-O-methyltransferase)
- Crhr2 (corticotropin releasing hormone receptor 2)
- Drd4 (dopamine receptor D4)
- Gsk3b (glycogen synthase kinase 3 beta)
- Hcn3 (hyperpolarization-activated, cyclic nucleotide-gated K+ 3)
- Homer1 (homer scaffolding protein 1)
- Homer2 (homer scaffolding protein 2)
- Htr2b (5-hydroxytryptamine (serotonin) receptor 2B)
- Htr6 (5-hydroxytryptamine (serotonin) receptor 6)
- Htr7 (5-hydroxytryptamine (serotonin) receptor 7)
- Kif1a (kinesin family member 1A)
- Phaf1 (phagosome assembly factor 1)
- Slc5a7 (solute carrier family 5 (choline transporter), member 7)
- Smo (smoothened, frizzled class receptor)
- Sorbs2 (sorbin and SH3 domain containing 2)
- Strn3 (striatin, calmodulin binding protein 3)
- Trak1 (trafficking protein, kinesin binding 1)

Genes annotated directly: is active in, IBA | located in, ISS; IEA; ISO (5):
- Tmem266 (transmembrane protein 266)
- Nsg2 (neuron specific gene family member 2)
- Nsg1 (neuron specific gene family member 1)
- Kcnb2 (potassium voltage gated channel, Shab-related subfamily, member 2)
- Ncdn (neurochondrin)

Genes annotated directly: is active in, IBA | located in, IEA; ISO (5):
Atxn10 Dbnl Hap1 Htr2a Map6

Genes annotated directly: is active in, IBA | located in, ISO; IEA (9):
Adora1, Brinp2, Brinp3, Chrm1, Epha7, Htr5a, Htt, Npff, Zwint

Shown not to apply (1):
- Iqschfp (Iqcj and Schip1 fusion protein): located in, IDA PMID:18550753

Complexes and other annotated entities (1):
- Amyloid-beta protein 42 oligomeric complex: colocalizes with, IPI with Prnp (part of hippocampal formation) PMID:19242475

Further genes annotated to more specific terms (210):
Abhd12 Abhd13 Abhd17a Abhd17b Abhd17c Abi3 Abi3bp Abl2 Abr Actn1 Ada Adcy3 Akap9 Anks1b Apba1 Apba2 Apba3 Apbb1 Aplp2 Arf4 Arhgap32 Arhgap33 Arhgef2 Arpc2 Arrb1
Arrb2 Asap1 Asic2 Atf4 Atp1a2 Atp1a3 Atp2b1 Atp6ap2 Baiap2 Bcr Bloc1s6 Cacna1d Cacna1s Cacng8 Canx Capzb Cd3e Cfl1 Clip2 Clstn1 Cryab Ctnnb1 Ctnnd1 Cttnbp2 Cyfip1
Cyp19a1 Cyth2 Dagla Dip2a Dlg3 Dlgap3 Dnajb1 Dnm3 Dock10 Dtnbp1 Eef2k Enpp1 Espn Fas Fbxo2 Fcgr2b Flna Flot2 Frmpd4 Fubp3 Gabarapl1 Gabra1 Gabra3 Gabra4 Gabrb2
Gabrb3 Gabre Gabrg1 Gabrg3 Gigyf2 Gipc1 Gpm6a Grid1 Grid2 Grid2ip Grin2a Grk2 Grk3 Grm3 Grm4 Hip1r Hnrnpk Hpca Hsp90aa1 Hsp90ab1 Hspa5 Icam5 Ift20 Ift52 Ift57
Ilk Inpp5j Iqsec2 Itga8 Itgb1 Itpka Itsn1 Jph4 Kcna4 Kcnab1 Kcnd1 Kcnn2 Kif3a Kif5b Kifap3 Kifc2 Kirrel1 Klhl17 Lama2 Lpar1 Lrrc4 Lrrc4c Lrrc7 Lzts1 Map2k4
Mapk1 Mapk8 Marcks Mob4 Mt3 Myh10 Myl7 Myo5b Ncoa2 Nefh Ngfr Nr3c1 Nsf Ntsr2 Numb Opcml Oprd1 Osbp2 P2rx2 P2rx3 P2rx6 Pcsk5 Pde4b Pdlim4 Pdyn
Ppargc1a Ppfia2 Ppp1ca Ppp1cc Ppp1r1b Ppp1r2 Ppp3ca Ppp5c Prex1 Prrt2 Psd Ptch1 Ptchd1 Pten Ptpn5 Ptpn6 Ptpro Rab3ip Rasgrf1 Reg1 Rgs10 Rgs7bp Rph3a Rtn4 Septin11
Septin9 Shank2 Shank3 Shisa6 Shisa7 Shisa8 Shisa9 Sipa1l1 Slc1a2 Slc1a3 Slc7a10 Slc9a5 Snx1 Sod1 Src Srgap2 Sri Stx4a Syncrip Syne1 Syngap1 Tacr3 Tanc2 Tiam1 Tnn
Trpc2 Uhmk1 Wasf1 Whrn Wls Ykt6 Zc3h14 Zdhhc12 Zfp804a Zmynd8
